Organism: Homo sapiens
Source: Enrichr library Rummagene signatures
Set type: gene sets mined from supplementary tables of open-access papers
Resource: https://rummagene.com/

Labelled up (39):
RAB30, MX1, ATP2A1, CLOCK, RUNX1, GPRC5A, PICALM, JPH3, ITPR1, HSPD1, HGS, P4HA2, CLTC, PLD6, HSPA9, PLEKHM1, TOMM40, MUL1, CHIC2, STX1A, BAK1, CLIP4, LONP1, DNAJA3, DNM3,
FAF2, APOOL, POU2F2, SEC23IP, RANGAP1, MX2, GTPBP2, SQSTM1, HSPA4, ATG5, RPTOR, IGF2R, PTPN1, SERPINA1

Set: PMC8339352-Table 1.xlsx-Virus infected-Up-regulated 2
Study: PMC8339352
